Gene list: regulation of DNA binding (GO:0051101)
Species: Drosophila melanogaster
Database: FlyEnrichr library GO Biological Process GeneRIF
Set type: genes linked to the term through PubMed papers that mention both

Genes (11):
- aop (anterior open)
- Apc2 (Adenomatous polyposis coli 2)
- brat (brain tumor)
- Chro (Chromator)
- CTCF (CTCF)
- ey (eyeless)
- Lim3 (Lim3)
- Lmx1a (LIM homeobox transcription factor 1 alpha)
- Pc (Polycomb)
- pnt (pointed)
- trx (trithorax)
